Disease: IgA nephropathy, susceptibility to, 3
Species: Homo sapiens
Database: GenCC gene-disease validity submissions
Identifier: MONDO:0014786

Genes (1):
- SPRY2 (sprouty RTK signaling antagonist 2): limited (autosomal dominant, Ambry Genetics); limited (unknown, Labcorp Genetics (formerly Invitae)) PMID:25782674
